regulation of acetylcholine metabolic process
Mus musculus, Gene Ontology annotations

Any process that modulates the rate, frequency or extent of the chemical reactions and pathways involving acetylcholine, the acetic acid ester of the organic base choline. Acetylcholine is a major neurotransmitter and neuromodulator both in the central and peripheral nervous systems. It also acts as a paracrine signal in various non-neural tissues.

Identifier: GO:0060408
Parent terms: is a regulation of amine metabolic process; is a regulation of primary metabolic process
Regulates: regulates acetylcholine metabolic process
Child terms with annotated genes: positive regulation of acetylcholine metabolic process (1); regulation of acetylcholine biosynthetic process (1)
Aspect: biological process
Evidence codes: IGI genetic interaction

Genes annotated directly (1):
- Fshr (follicle stimulating hormone receptor): acts upstream of or within, IGI with Chat (regulates acetylcholine metabolic process) PMID:12204217

Further genes annotated to more specific terms (1):
- Pebp1 (phosphatidylethanolamine binding protein 1)
